mitochondrial outer membrane
Rattus norvegicus, Gene Ontology annotations

The outer, i.e. cytoplasm-facing, lipid bilayer of the mitochondrial envelope.

Identifier: GO:0005741
Synonyms: mitochondrion outer membrane; outer mitochondrial membrane; outer mitochondrion membrane
Parent terms: is a mitochondrial membrane; is a organelle outer membrane
Child terms with annotated genes: cytoplasmic side of mitochondrial outer membrane (11); outer mitochondrial membrane protein complex (13)
Aspect: cellular component
Evidence codes: EXP inferred from experiment; IBA biological aspect of ancestor; IDA direct assay; IEA electronic annotation; ISO sequence orthology; ISS sequence or structural similarity; TAS traceable author statement

Genes annotated directly (76):
- Star (steroidogenic acute regulatory protein): is active in, ISO | located in, ISS; IEA; ISO
- Tomm20 (translocase of outer mitochondrial membrane 20): located in, IDA PMID:20007743; IEA; ISO
- Snca (synuclein alpha): located in, IDA PMID:19429081
- Bcl2 (BCL2, apoptosis regulator): is active in, ISS; IBA; ISO | located in, IEA; ISO
- Bak1 (BCL2-antagonist/killer 1): is active in, ISO | located in, IEA; ISO
- Bax (BCL2 associated X, apoptosis regulator): is active in, IBA | located in, IDA PMID:15044178; ISS; IEA; ISO
- Dao (D-amino-acid oxidase): colocalizes with, IEA | located in, ISO
- Rnf135 (ring finger protein 135): located in, IEA; ISS; ISO
- Mfn1 (mitofusin 1): is active in, IBA | located in, EXP PMID:14561718; IDA PMID:27801955; IEA; ISS; 1 more
- Gja1 (gap junction protein, alpha 1): located in, IDA PMID:17107662
- Abcb6 (ATP binding cassette subfamily B member 6): located in, ISS; ISO
- Fbxl4 (F-box and leucine-rich repeat protein 4): is active in, IEA; ISO | located in, IEA; ISO
- Slc44a1 (solute carrier family 44 member 1): located in, EXP PMID:19236841; ISS; IEA; ISO
- Asl (argininosuccinate lyase): located in, IDA PMID:8867809
- Gpam (glycerol-3-phosphate acyltransferase, mitochondrial): is active in, ISO | located in, IDA PMID:17493869; IEA
- Tspo (translocator protein): is active in, IEA; ISO | located in, IDA PMID:19863077
- Pde2a (phosphodiesterase 2A): is active in, IBA | located in, IDA PMID:28463107; IEA; ISO
- Pebp1 (phosphatidylethanolamine binding protein 1): located in, IDA PMID:11428049
- Gpat2 (glycerol-3-phosphate acyltransferase 2, mitochondrial): located in, IDA PMID:22905194; IEA
- Agpat4 (1-acylglycerol-3-phosphate O-acyltransferase 4): is active in, IBA; ISO
- Angel1 (angel homolog 1): is active in, ISO | located in, ISS; IEA
- Slc8a3 (solute carrier family 8 member A3): located in, EXP PMID:16914199; TAS; ISS; IEA; 1 more
- Kmo (kynurenine 3-monooxygenase): is active in, IBA | located in, IDA PMID:10672018; IDA PMID:1332540; IDA PMID:7131097; IEA; 1 more
- Ufl1 (Ufm1-specific ligase 1): is active in, ISO
- Pink1 (PTEN induced kinase 1): located in, IDA PMID:16702191; EXP PMID:31536960; IEA; ISO
- Coasy (Coenzyme A synthase): is active in, ISO
- Nme3 (NME/NM23 nucleoside diphosphate kinase 3): is active in, ISO | located in, IEA; ISO
- Cnp (2',3'-cyclic nucleotide 3' phosphodiesterase): located in, IDA PMID:19357238
- Mgarp (mitochondria-localized glutamic acid-rich protein): is active in, IBA | located in, ISO
- Tomm70 (translocase of outer mitochondrial membrane 70): is active in, IBA | located in, IDA PMID:11956321; IEA; ISO
- Mfn2 (mitofusin 2): is active in, IBA | located in, IDA PMID:11950885; IDA PMID:14561718; EXP PMID:15322553; IEA; 1 more
- Rhot1 (ras homolog family member T1): located in, IEA; ISS; ISO
- Epha4 (Eph receptor A4): located in, IDA PMID:19086003
- Dnm1l (dynamin 1-like): located in, EXP PMID:12861026; EXP PMID:22745122; ISS; IEA; 1 more
- Bnip3 (BCL2 interacting protein 3): is active in, IBA; ISO | located in, ISS; IEA; ISO
- Nme1 (NME/NM23 nucleoside diphosphate kinase 1): part of, IDA PMID:22817458
- Pigbos1 (PIGB opposite strand 1): located in, IDA PMID:31653868; IEA; ISO
- Vdac3 (voltage-dependent anion channel 3): is active in, IBA | located in, IEA; ISS
- Mapkap1 (MAPK associated protein 1): is active in, ISS; ISO | located in, ISS; IEA
- Bcl2l1 (Bcl2-like 1): is active in, IBA | located in, IDA PMID:12515824; IEA; ISO
- Slc44a2 (solute carrier family 44 member 2): located in, EXP PMID:19236841; ISS; IEA; ISO
- Tomm40l (translocase of outer mitochondrial membrane 40 like): located in, EXP PMID:17437969; IEA
- Acsl1 (acyl-CoA synthetase long-chain family member 1): is active in, ISO | located in, IDA PMID:17478130; IEA
- Vat1 (vesicle amine transport 1): is active in, IDA PMID:17105775; IBA | located in, IEA
- Slc25a4 (solute carrier family 25 member 4): located in, IDA PMID:18385140
- Cpt1a (carnitine palmitoyltransferase 1A): located in, IDA PMID:11087756; IDA PMID:15247243; IDA PMID:16908527; EXP PMID:18192268; 5 more
- Vps13a (vacuolar protein sorting 13 homolog A): is active in, IBA | located in, ISO
- AABR07051831.1: is active in, IBA | located in, IEA
- Phb1 (prohibitin 1): located in, IDA PMID:7843414
- Nos1 (nitric oxide synthase 1): located in, IDA PMID:12526033
- Dele1 (DAP3 binding cell death enhancer 1): is active in, IEA; ISO | located in, ISS; IEA
- Capn10 (calpain 10): located in, IDA PMID:16790502
- Prkn (parkin RBR E3 ubiquitin protein ligase): is active in, IEA; ISO | located in, ISS; IEA; ISO
- Ass1 (argininosuccinate synthase 1): located in, IDA PMID:8867809
- Acsl4 (acyl-CoA synthetase long-chain family member 4): is active in, ISS; ISO | located in, ISS; IEA
- Slc11a2 (solute carrier family 11 member 2): located in, EXP PMID:24448823; IEA; ISO
- Stard7 (StAR-related lipid transfer domain containing 7): is active in, ISO | located in, IEA; ISO
- Synj2bp (synaptojanin 2 binding protein): located in, IDA PMID:10357812; IEA; ISO
- Maob (monoamine oxidase B): located in, IDA PMID:12379239; IDA PMID:18502718; IEA
- Fundc2b (FUN14 domain containing 2B): is active in, IBA | located in, IEA
- Mt3 (metallothionein 3): located in, IDA PMID:8911664
- Znfx1 (zinc finger, NFX1-type containing 1): is active in, ISO | located in, IEA
- Mavs (mitochondrial antiviral signaling protein): is active in, ISO | located in, ISS; IEA; ISO
- Trabd (TraB domain containing): is active in, ISO | located in, ISO
- Cyb5b (cytochrome b5 type B): is active in, IBA | located in, IDA PMID:12668680; IDA PMID:6840088; IEA
- Opa1 (OPA1, mitochondrial dynamin like GTPase): located in, ISS; ISO
- Dmd (dystrophin): located in, IDA PMID:10411999
- Vdac1 (voltage-dependent anion channel 1): is active in, IBA | located in, IDA PMID:12438411; IDA PMID:15044178; IDA PMID:17178908; TAS; 3 more
- Cyb5r3 (cytochrome b5 reductase 3): located in, IDA PMID:8978818; IEA
- Clic4 (CLIC family member 4): located in, IDA PMID:26777142
- Plec (plectin): is active in, ISO
- Mtch2 (mitochondrial carrier 2): is active in, IEA; ISO | located in, IEA; ISO
- Fis1 (fission, mitochondrial 1): is active in, IBA | located in, IDA PMID:15979461; ISS; IEA; ISO
- Tomm40 (translocase of outer mitochondrial membrane 40): located in, IDA PMID:10980201; ISO
- Mgst1 (microsomal glutathione S-transferase 1): located in, IDA PMID:2369411; EXP PMID:6439207; IEA
- Maoa (monoamine oxidase A): located in, IDA PMID:11263670; EXP PMID:15050826; IEA

Genes annotated directly: located in, ISS; IEA; ISO (29):
- Sox10 (SRY-box transcription factor 10)
- Samm50 (SAMM50 sorting and assembly machinery component)
- Armcx3 (armadillo repeat containing, X-linked 3)
- Hk1 (hexokinase 1)
- Myoc (myocilin)
- Mtor (mechanistic target of rapamycin kinase)
- Nlrx1 (NLR family member X1)
- Ubb (ubiquitin B)
- Pgrmc1 (progesterone receptor membrane component 1)
- Ccdc127 (coiled-coil domain containing 127)
- Hadhb (hydroxyacyl-CoA dehydrogenase trifunctional multienzyme complex subunit beta)
- Bad (BCL2-associated agonist of cell death)
- Rmdn3 (regulator of microtubule dynamics 3)
- Mtfr1l (mitochondrial fission regulator 1-like)
- Rsad2 (radical S-adenosyl methionine domain containing 2)
- Rnf185 (ring finger protein 185)
- Bid (BH3 interacting domain death agonist)
- Slc25a47 (solute carrier family 25, member 47)
- Spata19 (spermatogenesis associated 19)
- Cox14 (cytochrome c oxidase assembly factor COX14)
- Armc10 (armadillo repeat containing 10)
- C8h11orf65 (similar to human chromosome 11 open reading frame 65)
- Atf2 (activating transcription factor 2)
- Akap1 (A-kinase anchoring protein 1)
- Pla2g2a (phospholipase A2 group IIA)
- Chdh (choline dehydrogenase)
- Hk2 (hexokinase 2)
- Lrrk2 (leucine-rich repeat kinase 2)
- Sting1 (stimulator of interferon response cGAMP interactor 1)

Genes annotated directly: located in, IEA; ISO (36):
- Aifm2 (AIF family member 2, ferroptosis suppressor)
- Armc1 (armadillo repeat containing 1)
- Bnip3l (BCL2 interacting protein 3 like)
- Cisd2 (CDGSH iron sulfur domain 2)
- Cnr1 (cannabinoid receptor 1)
- Dmpk (DM1 protein kinase)
- Dnajc11 (DnaJ heat shock protein family (Hsp40) member C11)
- Foxo3 (forkhead box O3)
- Fundc2 (FUN14 domain containing 2)
- Gk2 (glycerol kinase 2)
- Hax1 (HCLS1 associated protein X-1)
- Mgst3 (microsomal glutathione S-transferase 3)
- Miga1 (mitoguardin 1)
- Miga2 (mitoguardin 2)
- Msto1 (misato mitochondrial distribution and morphology regulator 1)
- Mtx2 (metaxin 2)
- Mul1 (mitochondrial E3 ubiquitin protein ligase 1)
- Myo19 (myosin XIX)
- Neu4 (neuraminidase 4)
- Nme4 (NME/NM23 nucleoside diphosphate kinase 4)
- Ppp1cc (protein phosphatase 1 catalytic subunit gamma)
- Ptrh2 (peptidyl-tRNA hydrolase 2)
- Qtrt1 (queuine tRNA-ribosyltransferase catalytic subunit 1)
- Rps6kb1 (ribosomal protein S6 kinase B1)
- Rtn4ip1 (reticulon 4 interacting protein 1)
- Sarm1 (sterile alpha and TIR motif containing 1)
- Sfxn2 (sideroflexin 2)
- Snn (stannin)
- Spart (spartin)
- Spire1 (spire-type actin nucleation factor 1)
- Tigar (TP53 induced glycolysis regulatory phosphatase)
- Tomm22 (translocase of outer mitochondrial membrane 22)
- Tomm34 (translocase of outer mitochondrial membrane 34)
- Ubc (ubiquitin C)
- Usp30 (ubiquitin specific peptidase 30)
- Wasf1 (WASP family member 1)

Genes annotated directly: is active in, IEA; ISO (4):
- Acacb (acetyl-CoA carboxylase beta)
- Bnip1 (BCL2 interacting protein 1)
- Pptc7 (protein phosphatase targeting COQ7)
- Traf3ip3 (TRAF3 interacting protein 3)

Genes annotated directly: located in, ISS; IEA (5):
- Armcx1 (armadillo repeat containing, X-linked 1)
- Pgam5 (PGAM family member 5, mitochondrial serine/threonine protein phosphatase)
- Sh3glb1 (SH3 domain -containing GRB2-like endophilin B1)
- Gk (glycerol kinase)
- Armcx6 (armadillo repeat containing, X-linked 6)

Genes annotated directly: is active in, IBA | located in, IEA; ISS; ISO (5):
- Mief1 (mitochondrial elongation factor 1)
- Spata18 (spermatogenesis associated 18)
- Slc25a46 (solute carrier family 25, member 46)
- Rhot2 (ras homolog family member T2)
- Vdac2 (voltage-dependent anion channel 2)

Genes annotated directly: located in, IEA (21):
Qtrt2 AABR07001519.1 Mtch1 Mtarc2 Mtx1 Ppp2r2b Armcx2 Acsl3 Cpt1b Gykl1 Ppp1r15a Tafazzin Vamp1 Mgst3l1 Tomm20l Pi4kb Acsl6 Tomm7 Mtx3 Acsl5 Uba52l1

Genes annotated directly: is active in, IBA | located in, IEA; ISO (4):
Marchf5 Mief2 Pld6 Vps13c

Genes annotated directly: located in, ISO (18):
- Armc12 (armadillo repeat containing 12)
- Exd2 (exonuclease 3'-5' domain containing 2)
- Gpr35 (G protein-coupled receptor 35)
- Letmd1 (LETM1 domain containing 1)
- Lpin1 (lipin 1)
- Mims2 (mitochondrial inner membrane scaffold 2)
- Misfa (mitochondrial sheath formation associated)
- Mlxip (MLX interacting protein)
- Moap1 (modulator of apoptosis 1)
- Nipsnap2 (nipsnap homolog 2)
- Phb2 (prohibitin 2)
- Prnp (prion protein)
- Rab11fip3 (RAB11 family interacting protein 3)
- Rab11fip5 (RAB11 family interacting protein 5)
- Serac1 (serine active site containing 1)
- Smim26 (small integral membrane protein 26)
- Stmp1 (short transmembrane mitochondrial protein 1)
- Trim14 (tripartite motif-containing 14)

Genes annotated directly: is active in, IBA (7):
Bcl2a1, Vps13d, Bcl2l2, Mcl1, Tspo2, ENSRNOG00000066670, Bcl2l10

Genes annotated directly: is active in, IBA | located in, ISS; IEA; ISO (6):
Atad1, Bok, Cisd1, Fundc1, Gdap1, Mff

Further genes annotated to more specific terms (5):
Becn1, Gck, Grk2, Hk3, Hkdc1
